# siRNA-mediated pericentric heterochromatin formation

Organism: Drosophila melanogaster
Source: Gene Ontology annotations
Aspect: biological process
Evidence codes: IMP mutant phenotype

The formation of pericentric heterochromatin by a process mediated by a small interfering RNA (siRNA).

Genes annotated directly (2):
- AGO2 (Argonaute 2): involved in, IMP PMID:19948966
- Su(var)3-9 (Suppressor of variegation 3-9): involved in, IMP PMID:19948966

Identifier: GO:0140727
Synonyms: RNAi-mediated heterochromatin assembly at centromere; siRNA dependent pericentric heterochromatin assembly; siRNA-dependent pericentric heterochromatin assembly; siRNA-dependent pericentric heterochromatin formation
Parent terms: is a pericentric heterochromatin formation; is a siRNA-mediated heterochromatin formation
